# T Cell Receptor Signaling Pathway

Organism: Rattus norvegicus
Source: SMPDB, Enrichment Map gene sets
Note: members projected from human orthologs

Genes (34):
Prkca, Raf1, Ppp3ca, Lat, Rac1, Cd3d, Shc1, Prkcb, Syk, Jun, Cd3g, Ubc, Lck, Mapk3, Ppp3cb, Fos, Map3k1, Rasgrp1, Rela, Mapk8, Elk1, Pik3r1, Calm2, Nfat5, Grb2,
Map2k7, Nfkb1, Fyn, Ptpn7, Plcg1, Map2k1, Nfkbia, Cd247, Hras

Identifier: SMP0120959
